GO term: Delta14-sterol reductase activity
Species: Danio rerio
Database: Gene Ontology annotations
Description: Catalysis of the reaction: NADP+ + 4,4-dimethyl-5-alpha-cholesta-8,24-dien-3-beta-ol = NADPH + H+ + 4,4-dimethyl-5-alpha-cholesta-8,14,24-trien-3-beta-ol.
Identifier: GO:0050613
Synonyms: C-14 sterol reductase activity; D14-sterol reductase activity; sterol C-14 reductase activity
Parent terms: is a oxidoreductase activity, acting on the CH-CH group of donors, NAD or NADP as acceptor
Aspect: molecular function
Evidence codes: IBA biological aspect of ancestor; IEA electronic annotation

Genes annotated directly (1):
- si:ch1073-429i10.1 (si:ch1073-429i10.1): enables, IEA; IBA
